regulation of retinal ganglion cell axon guidance (GO:0090259)
Rattus norvegicus, miEAA, GO Annotations indirect mature

microRNAs (4):
rno-miR-150-5p, rno-miR-203a-3p, rno-miR-29a-3p, rno-miR-29b-3p
